Organism: Xenopus tropicalis
Source: Gene Ontology annotations
Aspect: molecular function
Evidence codes: IBA biological aspect of ancestor; IEA electronic annotation

Genes annotated directly (2):
- slc22a4 (solute carrier family 22 (organic cation/zwitterion transporter), member 4): enables, IEA; IBA
- slc22a5 (solute carrier family 22 member 5): enables, IEA; IBA

Further genes annotated to more specific terms (6):
- slc25a20l (solute carrier family 25 (carnitine/acylcarnitine translocase), member 20, gene 2)
- slc6a14 (solute carrier family 6 member 14, gene 1)
- slc44a4 (solute carrier family 44 member 4)
- slc6a14.2 (solute carrier family 6 member 14, gene 2)
- slc25a20 (solute carrier family 25 (carnitine/acylcarnitine translocase), member 20)
- slc25a19 (solute carrier family 25 (mitochondrial thiamine pyrophosphate carrier), member 19)

GO term: quaternary ammonium group transmembrane transporter activity
Enables the transfer of quaternary ammonium groups from one side of a membrane to the other. Quaternary ammonium groups are any compound that can be regarded as derived from ammonium hydroxide or an ammonium salt by replacement of all four hydrogen atoms of the NH4+ ion by organic groups.
Identifier: GO:0015651
Synonyms: quaternary amine transmembrane transporter activity; quaternary ammonium compound transporter activity
Parent terms: is a transmembrane transporter activity
Child terms with annotated genes: carnitine transmembrane transporter activity (2); O-acyl-L-carnitine transmembrane transporter activity (2); thiamine pyrophosphate transmembrane transporter activity (2)
